# Non-odorant GPCRs

Organism: Mus musculus
Source: miEAA, miRPathDB WikiPathways mature

microRNAs (6):
- mmu-miR-466c-5p
- mmu-miR-466b-5p
- mmu-miR-466o-5p
- mmu-miR-1933-3p
- mmu-miR-7033-5p
- mmu-miR-878-5p
